multiple
Homo sapiens, Harmonizome dataset GeneRIF Biological Term Annotations

Set type: biological term
Association: gene-biological term associations from literature-supported statements describing functions of genes
Measurement: association by literature curation

Genes (2253):
WNT2, ATP5F1A, NFYB, PTBP1, NGF, PDIA3, EGF, E2F5, TNFRSF1A, MAPK14, MIR326, SKI, ABCB1, C3, SLA, SLC6A3, CCND1, ALDH1A2, CYP1A2, OAS1, KLF4, KLF5, RAMP1, RCOR1, CLEC16A,
SLC6A4, CXCR5, CD80, DARS2, TNK2, ERBB2, CCZ1, PEX19, PDYN, PDE4D, STAT3, NUMA1, LRRK2, AP2M1, EIF4E, MT-ATP6, ERCC1, ASIC2, ADIPOQ, SELPLG, RPA2, SHH, HACE1, MMP1, KNG1,
CERS6, TLR4, CFTR, SNCA, TNFSF9, S100B, ANXA1, IGF1R, CD2, CAV3, IRF1, NFKB1, EYA2, EZH2, PABPC1, CMTM5, ADORA3, FOSL1, CD72, IL2RA, EP300, ADAM17, CASP9, DYRK1A, SOD1,
EEF2K, GPR34, IL1RN, KAT5, ZNF827, CCM2, SCN8A, DSG2, ITGA1, SOCS3, TNF, DEPDC1, ADAM12, FH, H2AX, IL12A, NT5E, C8A, IDE, CCL4L1, PGAM5, PRCD, IL18R1, COL7A1, E2F1,
IL17RC, PPP3CB, FGFR2, OPN3, SSX1, IRF8, PIK3CA, CTSD, CSNK2A1, GJB2, XRCC5, BCL3, ABCA4, SLC25A27, FGF9, RTP1, PDGFB, LEP, C4A, SGK1, NTF4, TNFSF14, UBE2S, ATP5F1B, EBF1,
SIRT2, TIAM1, SMAD4, HMGCR, NKX2-5, PTPN11, RTN4, LILRB3, CCR4, PVALB, MX1, ARL6IP5, ACKR1, COMT, SOX10, SERTAD2, APC, FIS1, FLVCR1, EIF4G1, SAMHD1, WNT4, CPM, CCNB2, ZDHHC9,
ESRRB, EVI5, MFN2, P2RY2, FTO, GRM1, ILF3, LORICRIN, KLRK1, SCGB3A1, SNF8, BRS3, FOXO1, NELFA, SPI1, GNE, RS1, VDR, APOC4, MIR200A, PECAM1, GAL, GRP, DSPP, BRCA3,
CAMK2A, TRIM5, PTPN22, MRPL3, IL21, GZMB, GOT1, MMP9, PRDM9, FN1, SLC17A6, SH3GL1, RHOC, PRKN, GNRH1, NUP98, CYP2B6, LARS1, NR0B1, POMGNT2, DAOA, CXCR4, MAP4K4, ATM, KCNA3,
NEDD1, PBK, TOMM40, ATG9A, PPP1R1B, ITGB1, TRIM31, UBQLN1, CHRNG, NPPB, MMP25, NOL3, TMBIM6, CASP7, CD163, GPRC5D, CENPA, TOP2A, DTNBP1, SNX17, FTL, TNFSF13B, HLA-E, BANP, PIN1,
AGT, ACTN1, MIR16-1, L1CAM, DAOA-AS1, CXCL5, KAT7, ERCC4, MAOA, XIST, NPM1, CLCN1, CDK1, FMR1, DNMT1, MIR203A, SGCZ, P2RY1, CTCF, RAD51, RPL7, SGCE, SELE, PIK3CD, KLF15,
ANO1, ZBED4, F12, SLC19A1, WTIP, AVP, KRT18, MIR222, KCNH2, HCFC1, PTGS2, PRDM1, MERTK, DICER1, ACLY, RAG1, PPIE, NSD2, ATXN8OS, DRD2, KCNJ1, ASCC3, CRTC2, RHOU, TFAP2C,
CYP2C19, MBD3, IL11RA, LIPC, CYP7A1, CNP, TNNT2, GBE1, XPO5, CNBP, TNFSF4, HNF4A, GATA1, DKK3, TOP1, MIR10A, P2RY4, NKX3-1, UBE2M, ADH1B, NTN1, ABCC1, MLH1, ATXN7, MS4A1,
TNFRSF11A, TNFRSF17, CD22, NR1I2, SERPINF2, APPL1, CSMD3, BPIFA2, NOS2, BLK, MC3R, IL6R, PTGES, MUL1, FZD8, VIPR2, RAD21, FAIM2, FAM3C, RAB4A, PRKCD, TBK1, SH3KBP1, KIF1B, RNF2,
U2AF2, MAZ, EGLN2, BCL10, CCL3, HIF1A, CTNNB1, PREP, ICOS, TNFRSF11B, HNRNPK, HSP90B1, CCR1, URI1, LY96, DHX58, MIR106B, SOX1, CYP4F2, KIR3DL1, IGF1, PSMB5, MIR137, FLCN, ZC3HAV1,
FGF2, CTSS, POU2F1, NLRP3, MAF, JDP2, STIM1, MICA, MIR922, CLEC4M, TGFBR3, TTC7A, ULK4, HDAC6, ADIPOR2, ADAM33, PANX2, DLL1, KDM2A, NFYA, E2F3, CTAG1B, NDP, HLA-B, RNASE1,
RBL2, TAF10, ARHGEF25, PAX4, XRCC6, TBXT, ISM2, CYCS, SLC9A1, MIR548D2, BRMS1, PRDX3, KDM5B, ADAMTS4, MVP, NCOA6, DCLRE1C, PLA2G6, AIP, PTP4A2, CKS1B, KLK5, SDCBP, SLC10A2, CD276,
GSK3B, ABCA12, CD79B, VEGFC, CCL3L1, CHUK, TSFM, FEZF2, XRCC4, MIR17HG, FBXO5, RBBP4, BANK1, NR4A1, LATS2, CORO1A, TSC2, USP18, SULF2, SLC7A5, IL1A, ANXA2R, LRAT, BSN, JAG1,
TTR, SH2D1A, NFU1, CD274, ANG, KLC1, CR2, RUNX1T1, NR2E1, NDN, ITGA4, MSI1, MIR10B, IL23A, SH2D2A, CYP27B1, HTATSF1, CENPC, COL9A3, IL22, MYO1A, HSPB3, MAPK8, KDM6A, IGH,
CD82, GSTM1, RUNX3, ZBTB18, CFI, CX3CL1, SLPI, MESD, CD9, AMBP, KDR, NDC80, NCMAP, ADRA2B, LDHB, EPHB4, ZEB1, HOXB7, PCM1, SOD2, APOC2, ADAMTS1, ZNF382, AGER, MAML2,
MED19, BST2, SHOX, UBR3, ADRA2A, ULK1, BMI1, LTB4R, UFL1, ACTN3, ADRB2, IL1B, CASR, S1PR1, MMP26, PRSS3, CEBPD, TWIST1, CD27, RPL5, SPRTN, SERPINA1, SF3B1, TRB, TGFA,
JAK2, MAGEA1, SPHK1, GBF1, DIAPH1, HSD11B2, AKNA, FLNB, GLI2, TLR8, FGFR1, CBX5, FEN1, FAAP24, BGN, PDRG1, RBM8A, IL12B, PAWR, LOXL2, CTSA, ITGAV, CALM1, KIR2DS1, ZKSCAN1,
PLK2, MIR215, BRCATA, CLRN1, GPSM2, FASLG, PON2, KIR2DL4, IL27, GSTT1, KCNMA1, DDB2, CFLAR, QKI, KCNIP4, GHRL, ULBP1, ETFA, IGLC2, IDO1, SMTNL2, ZMPSTE24, WNT7A, VAMP1, TNPO1,
TRBV20-1, MYCN, DUSP4, ICAM3, C9orf72, UBTF, OCA2, BTNL2, UGT1A9, MPO, ULBP3, HSP90AA1, TNFAIP3, GAA, TET1, CD8A, DDX6, TRPV6, BMP2, MIR194-1, CTLA4, GCKR, BARD1, CHPF2, MX2,
CASP10, IRS1, TAS1R3, MIB2, FLT3, CKB, APOBEC3G, CLDN3, WFDC2, DLEC1, IKBKG, EXTL3, PRAF2, PROS1, RECK, NR1I3, H4C16, PLA2G10, SLC18A1, SDHB, TNFRSF12A, ABCC2, RELB, DBH, GDNF,
SFRP2, ASAP2, ANK3, F3, ANKRD55, MYOD1, IL21R, WNT5A, PCBP1, CYP21A2, HOPX, CHFR, COMP, RBPJ, SUFU, NKX2-1, MMP3, CTSL, BANF1, NRP1, HAS1, PGR, APTX, TRPM7, TNFSF12,
FOXM1, MIR9-3, BRCA1, PPARGC1A, NUDCD1, SERPING1, MT-ATP8, IL23R, CD40, NUCLEOLIN, TNFSF13, PADI4, ESR2, CDH17, HR, TP53, KLK11, TNFRSF6B, MEFV, BRPF1, AGO3, CCR3, ATG5, TKT, MEIS2,
KAT2A, VWF, TPPP, TP63, MEG3, CTNNA3, PIM1, MYH9, CCDC26, HPGD, HLA-DQA2, HLA-DMA, TNFRSF10B, PLA2G2A, PLA2G7, RGS4, GABRB1, APEX1, AKT1, NEB, RNU4ATAC, IFNAR1, RGS1, FUT3, ORMDL3,
IGES, NRAS, LATS1, KRT8, ERAP1, APOB, HBB, NFKBIZ, ITGA2B, CFHR1, CDC25A, NPAT, CLASP2, NCAM1, MAP3K7, BEST1, CHRM3, HBG2, CPNE1, HMOX1, CTSB, NFE2L2, JMJD6, MAGEA4, LILRB1,
IFIH1, SUMF1, BOLA3, MAP3K11, MED1, CYP7B1, CASP3, IL33, BTK, CXCL8, PARP1, CTNND2, JUN, HTATIP2, DDX21, GIT1, RECQL, RARA, MMP8, ALDH7A1, SLC45A2, MC1R, MKRN1, BAG1, MIR193B,
MBL2, PIGN, ZFYVE26, TFF2, PIK3CG, ZC3H14, PINK1, IGHM, CLEC7A, FAP, SIGLEC1, BAP1, PDCD1, DIABLO, MIR633, RAB6C, REG1A, SMAP1, MYO18A, VCL, CLSPN, USO1, RET, NODAL, SMARCA4,
SDHD, GRIN1, FRMPD1, BIRC5, OLIG1, CHIT1, MYOZ3, LZTR1, EIF2AK2, SCARB1, IL22RA2, BRAF, THBD, FLNA, PDPK1, NR4A3, AHI1, MCL1, ARR3, PA2G4, RGS7, TNFRSF10A, FAT4, CKAP2, TERT,
PHLDB1, WDHD1, CAMK2G, SLC1A2, RB1, CX3CR1, LRP2, FOXL2, ZFYVE21, CFH, FLII, CFD, GPR37, NRGN, CXCL1, CHSY3, COL9A2, XAF1, IGL, MKNK1, NEDD4, MIR30D, CCNE1, TLR2, ERG,
MSH6, MIR199A2, SRA1, DCC, IL4, TNKS, CDKN2B, CHRNA5, REST, SP1, CIB1, FPR2, PPARGC1B, TUBG1, CCNO, ICAM1, RPA1, ARL13B, LCT, CRP, CHIA, SNAP25, KRT1, PTCH1, CD40LG,
PSMD10, EEF1A2, UCHL1, ANXA2, HRH1, NEWENTRY, BMP4, IL17F, SYNE2, NAMPT, KIT, MAGEA5P, PPP1R7, MIF, ST8SIA1, TERF1, IGFBP3, MYO9B, H3-4, CD58, HTR2A, FLG, LGI1, CDKL5, DNMT3B,
IL16, ADAMTS15, MAN2B1, ETFDH, ATF2, FRZB, S100A4, PSMB9, GREM1, SORL1, ANKHD1, KLK6, AKAP12, MSH2, APOE, NCOA4, PLAT, GC, GSN, GRIA2, WEE1, HLA-DPB1, CD209, MRTFB, ABO,
DTNA, TCL1A, TGM2, C3AR1, CD6, KDM1A, WWOX, CETP, CDKN2AIP, TLR3, EDC3, FCGR1BP, GCH1, CYP17A1, MTOR, AICDA, GPC5, TWNK, MIR125A, GABARAP, CD5, SLC4A1, MIR124-2, ITGB2, YWHAB,
OPCML, ULBP2, HGFAC, MIR17, LTBR, DDC, LAPTM4B, SCNN1G, KRT81, MACROH2A1, MUTYH, TRBV5-2, CREBBP, HLA-G, NME1, MST1, SLC22A5, PLK3, RAD23B, PTEN, CDKN1A, CXCL13, PPP1R1A, PMM2, AGO2,
WAS, DLC1, UGT1A1, RACGAP1, SEMA3A, ATP6V1H, IQGAP1, PDZK1, MAFB, SLC9A3, LPA, PRKCI, ATR, P2RX7, KCNA5, GPER1, NEFL, IKBKE, MIR20A, CCNG2, LRP1, LAMB3, UBE2L3, AP2B1, MIR23B,
FCRLB, CD226, SPDYA, CYBB, SLC18A3, LINGO1, RXRA, TNFRSF1B, EPO, ALDH2, CIITA, UBAC1, NOTCH2, PRKDC, APBA1, NCK2, IRF4, HRAS, HRH4, CCL25, IL24, PRKCA, ELN, MUC16, ENTPD3,
VIL1, ACP5, MMP14, KLF9, VCAM1, GAB2, CST3, CD3G, CDC34, CD1D, PIM2, CYP24A1, DNAJA1, STAT4, ATG16L2, KIDINS220, PRNP, NR5A1, SMARCA2, MST1R, BACE1, PPARG, PNMT, SH3BP2, IBSP,
PAH, ID4, TPT1, SLC1A1, ADCYAP1, PAK2, SLC25A13, FAS, NR1H4, AKT2, ZIC1, MAL, NEDD4L, CD38, GHITM, MIR574, CDH6, TBX19, RAB14, CXCL12, FTMT, FRG1, UBE3A, BIRC3, MMP12,
PTK2, SLC22A11, MIR548D1, PLP1, GLO1, IER3, PAFAH1B1, MIR221, FAM167A, PRDX1, CDK4, ATF4, FANCB, F8, PTPRCAP, IFNA17, DHX9, TET2, CDKN1B, DNMT3A, LILRA2, SUMO4, AIPL1, CARD11, CCR5,
C5AR1, RHOA, UGT2B7, ELAVL1, TRPV1, RASSF1, CYP2E1, PER3, RBP2, DBN1, ZMYM2, NCEH1, WNT3A, RALA, MICB, CXCR3, EGLN1, POU1F1, KIF7, CYP2D6, MIR125B1, TNFSF11, CFB, SLC6A1, CKAP5,
IRF2, ERCC3, MGMT, ADGRG1, MCMBP, PLK4, CYP1A1, CP, HSPB8, HHEX, IL17RA, CALCA, HSPA5, MBP, MAGEA3, MCAM, MEN1, PIK3R1, LDHC, MIR200B, NR3C2, GFI1, TP73, CD151, RBMX,
RPS13, PTPRZ1, ALOX5, EGR4, PI4KA, SMAD2, SREBF1, KRT5, CD46, MIR124-1, YAP1, RETN, CTDSPL, YY1, BLM, MCHR1, TIMP2, PRF1, NUP214, KRAS, ADRB1, CAT, CHEK2, AQP1, BIRC2,
NOD2, CHI3L1, PAX6, FLT1, SETD7, ATXN2, TFRC, FUT2, TERF2, ACP2, KIF5A, ZNF433, PSG5, SKIL, GSTP1, MIR494, RRM2B, MIR29B1, TMEM39A, GNLY, SEMA4A, PRL, HTRA1, PTTG1, MT-ND1,
MIR31, PARD6B, LAG3, GCG, EDN1, TLR7, TMBIM4, CNOT12, ADAMTS13, DLX1, HSPA1B, ADORA2A, PMEL, MOS, ITGB3, GLI1, RUVBL2, HLA-DRA, PIGA, KARS1, STK26, CCR7, IL15, EIF4G2, GRK6,
HLA-A, DEXI, SLC46A1, FCER1A, MTDH, SULF1, ZBTB16, PARN, BCL2L10, HGSNAT, SST, CDK2AP1, ISG15, MIR107, TBATA, FGF23, LGALS9, UHRF1, FUT1, PDCD10, CHRNA4, CTAG2, MT3, LIG4, RAB5A,
WNK1, IL2RB, TRIM21, JUP, CCNC, IL7R, MIR199A1, PPP2R1A, COG7, NFASC, CCN3, TPMT, PTPRC, TRAF1, NEK2, RNF5, PTP4A1, SULT1A1, KRT75, PTGER2, ITGB5, HRH2, TRPM4, CEL, LMNB1,
H3-3A, DROSHA, RIPK2, BACH2, CYLD, RUNX1, RECQL4, SCARB2, YEATS4, BTD, F2RL1, BDKRB2, ATXN3, GRINA, RARRES2, TXNIP, LCOR, NOD1, SOX8, KIF21B, KALRN, HLA-DRB3, MYH3, RSPO3, RUNX2,
KPNA2, TJP1, PASD1, UCP2, THRB, EXT1, GEMIN2, TFF3, RBBP9, IFNLR1, PMAIP1, LDHD, PDCD5, MTNR1A, IL2, VIP, PUM1, GPR119, SSX2, VKORC1, PPP2R2B, MAPT, THBS1, EPAS1, CES2,
GRIN2B, MSH3, SLC26A2, ARF1, MATN3, ITGAD, HSPA2, GRIA3, CD14, KL, ESM1, E2F4, NF2, DLX3, UBR5, LIN28A, CBLB, EIF4A1, APOC1, STXBP5, FCGR3B, TRIM62, ORAI1, CRYAB, NCF4,
RCHY1, SEC14L1, CYP2C9, CDX2, DCTN1, GFER, MYD88, ACOT7, GHR, TLR9, SFRP1, SERPINA7, SEPTIN9, KDM5A, HNF1B, CASP8, CISD1, MIP, MEF2A, SETD2, CASP6, NUMBL, CYP4F11, MIR29A, AQP4,
LTF, RBX1, NFKBIA, GAPDH, RIPOR2, PITX3, CCN5, AR, FOLR2, IFI16, HSPB1, AURKA, CENPCP1, NPRL2, PTPN6, IRAK1, B2M, UGT2B15, PIK3R2, CD1B, ORC4, PROCR, CNTN2, MLXIPL, UTP3,
LTA, NELFE, FBXO7, GCA, SOST, STAT1, ROCK2, HCK, NECTIN2, BDKRB1, TSLP, KIR2DL2, ALMS1, ACE2, FADS3, PRKAB1, PRKACB, SSTR3, MAP1LC3B, SLITRK1, FOXG1, DRD3, TOR1A, CCR6, SFRP4,
VCP, NECTIN1, RGCC, ITGA3, ACVRL1, GOLPH3, PRAME, SMARCB1, IL12RB2, NEU1, MIR145, RAC1, PCK1, POU3F4, CYP3A5, SHC2, MAFA, USP5, IL3, SIGLEC7, MPDZ, CNR1, BCR, SSB, SCT,
MIR181C, AURKB, APOA5, TGFB1I1, TCF7L2, HSPA14, ICAM4, CEACAM6, ZFP36L2, IL4R, KCNK5, EDNRB, PTPA, ANXA7, MUS81, SLAMF7, LMNA, HNF1A, KSR2, CHEK1, RPS6, HBA2, UBB, EPOR, CYB5R3,
ATG12, HTT, NPY, PLAU, RHEB, IKZF1, LGALS3, MLANA, PML, MAPK9, RPL22, MIR129-2, HIBCH, UGT1A, NOS1, DLG1, BAK1, PON1, BIK, MIR152, BCL9, CCL2, SLC6A2, POMC, SRRM2,
ZHX2, NPC1, ESRRA, MIR34A, PRDM5, SV2C, MIR126, MAGEA2, CAV1, GAB1, IFNL1, MIR218-1, TREM2, MAGEA12, CD4, LNX1, SNX18, CGA, TRIP6, ERLEC1, PLAUR, GAP43, CCL4, GRK2, FBLN1,
CHGA, GOLIM4, ITGA5, DIPK1A, PGRMC1, MOG, ITGA6, GNRHR, KMT2E, MIR30A, SRGN, STAT5A, CALB2, CUL3, GNRH2, SLC22A12, FOXP3, GHRH, TRIB3, MIR29C, CES1, STOML2, SLC7A11, HSPB6, HGF,
NEFH, SPG7, ARID3A, TYROBP, YBX1, MORC2, RIPK1, UBA3, LRRTM1, CXCR2, HNRNPD, MAGEA6, AIRE, HCRT, C8G, AFP, FCGR2A, PNPLA2, COL9A1, IL11, SOX17, CCL22, TRA, MTA1, SUB1,
SERPINE1, ENG, XIAP, RBM17, NHEJ1, PF4, APLP2, TAF9, PLCG1, NEK8, NUP62, IGSF8, CD34, CBX7, SNAI1, F2, IL18, SIRT1, PCNA, CDH1, SPPL2B, MCM2, NELFCD, IL5RA, ABCB4,
DRD1, GRIN2A, CD74, GABPA, MYEOV, KCNN4, NOS1AP, TRIAP1, CARD14, RNF31, BGLAP, OPA1, PAX5, MDM2, IGFBP1, FSHR, CYP26A1, LEF1, MAVS, HSD17B7, CDKN2A, PTN, SMAD7, ATF5, PI4KB,
TCF3, GNAO1, SCN5A, PDGFRA, AIMP1, GADD45G, PTX3, SOX2, TERC, ZNF148, AHR, F2R, CD2AP, CXCL10, HLA-DRB1, PBRM1, RAB39B, WWC1, ZBTB46, PCOLCE, CDKN2C, ALK, MAPK3, ABCA1, RAB1A,
MSMB, TANK, SIX2, DDX5, SLCO2B1, DRD4, USP22, CALM3, IGBP1, PROC, SCN9A, RHOB, FCGR3A, UNC5C, SLC2A3, MTHFR, DOCK7, KRIT1, OXT, CYP19A1, CALB1, PPY, AAK1, CADM1, KITLG,
KLRC2, UCHL5, MTNR1B, ACE, XPNPEP2, HBA1, SYN3, VRK2, SUGT1, CDC25B, CDK2, RBP4, NGFR, YWHAZ, PARK7, XBP1, MYC, CNTF, ALPL, BAX, APBB1, TMBIM1, PTPRD, TPH2, IGHV4-39,
NACA, EGFR, SLC24A2, S1PR2, E2F6, RBM10, ACAN, ROR2, MT-ND5, TTK, GNL1, EIF2B5, LILRB4, GLA, CRHR1, KCNE1, MAPK7, PLK1, PON3, KIF2C, FOXC1, SFRP5, SOX3, SELENOW, KIAA0319,
ANXA5, TNFRSF4, ASIC1, CCNK, PIGR, DLGAP3, PPARD, CHRM2, MRE11, FXN, GNAS, MAGEC1, PMCH, OGA, NFKB2, AMY1A, ATN1, ARID1A, GSTZ1, PANX1, LYL1, EOMES, IGF2R, CDHR5, AGTR1,
CALCR, RAP1GDS1, SIX1, POLR1B, LCAT, CCNB1, BRCA2, RBM12, HDAC2, PDGFA, GHSR, MDK, VHL, IL17C, LPL, DEPTOR, EIF2A, NOTCH1, GCNT1, HAMP, PATL1, GTF2I, TLR1, LILRA3, RANBP2,
ASPN, LTB4R2, MC4R, BCL2, MIR192, CDC25C, IFI27, SCNN1A, HLCS, CDC37, FADD, TLR10, SYNGR1, GSX2, TGFB1, PUM2, KCNRG, TRAF2, ARSA, ACTN4, TNXB, PROP1, PEMT, TBC1D1, BMP7,
LRP6, PMS2, RAN, PDLIM1, STK11, GRM5, TYR, TIMP1, JAK1, MAP2K2, TGFB2, STAT6, NBN, TSPO, NCR3, AMFR, UBE2I, RASD1, PKHD1, ST3GAL6, TPSAB1, TNC, DDIT3, VAV2, VEGFA,
PTK2B, MAPK1, GLI3, CYP1B1, PSMA6, CILK1, CREB3L1, GDF2, KMT2A, NOG, RASSF2, BCL2L1, MYH7, SELP, MMS19, HSF1, ERBB4, AKR1D1, MIR21, BID, KERA, CASP1, GSK3A, TAP2, LAIR1,
MIR135B, TBX21, CIP2A, MIR155, NANOG, USP14, HSPA4, MET, ITGA9, CCL5, TP53BP2, SMURF1, CERT1, MALT1, TRIB1, LCN2, APP, TRRAP, TSHR, SLC18A2, MMP13, CPB2, EZR, LIF, FGFR3,
CEP290, GPR15, EXT2, OPHN1, ANGPT1, CD36, F5, NR3C1, IRF5, CD79A, CCL7, MECP2, CRISP3, CEP76, HTRA2, GFAP, HLA-DQA1, HLA-DMB, IFNA2, AGK, C7, SDC4, IFNAR2, SLC11A1, SRSF1,
C5, MTCH1, CARD8, SOX9, CD44, DPP4, SH2B3, AHRR, NQO1, EFNA1, ITGA2, ZFHX3, ZFP36, KLK10, F7, ANOS1, EPHA2, PRDX5, P3H1, LEPR, SERPINB2, GH1, ARRB2, KISS1, SPG11,
CSK, ESR1, RGS2, IKBKB, EPB41L3, MGAT5, IGK, FANCI, YWHAG, PCSK9, MAP3K1, RGN, MPZ, DHCR7, BUB1, ALCAM, TUBB3, NOS3, ABL1, CNR2, PZP, CYP4F3, SOX4, PRODH, TALDO1,
FUS, MKI67, PTH1R, MSLN, TPI1, PATJ, PAK1, MT-TL1, LUM, PPP1R14B, ARHGEF7, KIR3DS1, PDX1, GBX2, HABP2, DCN, FCGR2B, IL10, RSPO2, IFNA1, ARFGAP1, AXIN2, A2M, TNKS2, CCN1,
PYY, CRH, HPX, TMPRSS2, UCP3, NTRK2, EIF4H, NCF1, NSMCE2, H6PD, ATRIP, NCOA3, NHERF1, INO80, AHSG, MITF, CD28, SLC1A3, FADS1, MIR15A, HTR1A, TOPORS, PYGO2, DAZAP2, UBA1,
SUMO3, INSRR, KIRREL1, PSME3, CCN2, CYP3A4, GBA1, PPP1R26, SQSTM1, SWAP70, RYR1, PARP14, ITM2B, IFNL3, SAA1, TAP1, CD1C, TTN, EEF2, APOA1, CYP2C8, RAD9A, TRPS1, ILK, CDC42,
PRDX2, ABCG2, HLA-DRB5, COL1A1, FOXP2, OPRK1, MAP2K4, NTF3, PAK4, SNCG, HOXA10, TTC7B, PRDX4, PRKG1, CEBPA, GABRA4, MIR206, GRN, IFNB1, SLC40A1, S1PR5, GBP1, FAIM, OASL, HUWE1,
RXFP1, COL16A1, ENTPD1, TELO2, HMGB1, SOCS1, RPS6KB1, WT1, CHRNA7, SDHA, FBXW7, DRAM1, IRF7, THADA, HLA-C, EPHX2, CLCN7, FGF19, KCNJ10, ADAMTS18, LIG1, MIR182, HAS2, CYB5A, POLG2,
AXL, KIR2DL1, DAB2, HPSE, PCDH10, NES, MYBPC3, RHOD, ETS1, ITGAM, PIP5K1C, TNFSF18, IGF2BP1, NELL1, TRIM28, ADCY6, SPP1, DLK1, CDKN3, SUMO1, YWHAQ, TNNI3, RUVBL1, HSD17B10, SPOP,
MMP2, BAG6, NAT2, IFNG, HAX1, CHRNB2, TMPO, LILRB2, POLG, DKK1, EPHA4, VASP, MAPKAPK2, CD200, CCR2, HSPA8, IREB2, RIPK4, RIC3, HFE, TGFBR1, TGFBR2, KIR2DS3, CLDN16, BDNF,
TRIM13, DNASE1, GATA2, OGG1, BCL2L11, TRNAU1AP, TSC22D3, COL18A1, PRLR, CBL, IL6, COL1A2, TF, BNC2, FLT4, SRC, CARTPT, ATF3, FGF20, TRAF3, XPO1, BYSL, ATP2A2, SLC6A12, TACC1,
MIR9-2, ARF6, CD19, COL5A1, NR4A2, MMP7, IL13, TYK2, DLL4, RPSA, MTRR, FGF1, ITK, ABCC6, IL17A, SSX4, BCHE, UGT1A4, F11, C4BPB, CHRM1, NFYC, HDAC4, BSG, RIGI,
CCL20, HIF3A, TNFRSF13B, MIR29B2, EGR1, CEBPB, GDE1, CD24, ATXN1, FXYD1, CDH13, TFAP2A, TP53INP1, PTAFR, CTSC, MMEL1, NRF1, MPHOSPH9, PRKCE, RAD52, KIR2DL3, TLR5, KLRB1, BRAP, STMN1,
MIR146B, HSPA1A, KCNH7, COL3A1, GRB2, PCBP2, PSEN1, ALB, SIRT7, DPYS, LYRM4, EDNRA, HDAC1, NELFB, NAIP, AMHR2, CD1E, SOS1, INHBA, OXTR, TAS1R1, CHAT, TNFRSF19, DMD, AHNAK,
POU5F1, RGS5, SP3, GLS, TNFSF10, CD47, BNIP3, AFAP1L2, OTX2, PDE4B, TCF4, PLOD2, AKT3, TNFRSF13C, ANGPTL4, ID1, SNX1, HAVCR2, SHBG, TEAD1, CSF1, SYNE1, NOTCH4, CD1A, RAB6A,
MIR375, PANX3, CLIC4, FSHB, MIR125B2, IRX5, AREG, PLAGL1, APOBEC3B, CREB1, CCKBR, EPHB2, RELA, PRKAR1A, IGHE, GDF15, TIMP3, RAD50, NEU3, SLC5A5, PLCG2, MCFD2, SDC1, HLA-DQB1, NRG1,
CACNA1C, COQ2, KCNQ1, SLC52A3, DIS3, MINPP1, SLC2A10, TNIP1, TLR6, ATAD2, ATG3, BRIP1, OLFM3, GAD1, CAMP, ASCL1, MIR1-1, LDLR, ALAS1, PADI2, RAB11FIP2, MUC1, MYO5A, SNX9, KCNJ2,
RAF1, KCNMB1, RAC2
